# chr3 8407427 8407525

Organism: Rattus norvegicus
Source: miEAA, miRBase Cluster precursor

microRNAs (2):
rno-mir-219b, rno-mir-219a-2
